BLOC1S3 (Homo sapiens): relations recorded in curated interaction databases

BLOC1S3 interacts with ATG9A (BioGRID) [PMID 34369648]; BCAS4 (IntAct/BioGRID) [PMID 26186194, 28514442, 33961781]; BLOC1S1 (IntAct/BioGRID/HPRD) [PMID 15102850, 22203680, 33961781]; BLOC1S2 (BIND/IntAct/BioGRID/HPRD) [PMID 12191018, 15102850, 22203680]; BLOC1S4 (IntAct/HPRD) [PMID 12191018, 22203680]; BLOC1S5 (IntAct/BioGRID/HPRD) [PMID 12191018, 15102850, 22203680, 33961781]; BLOC1S6 (IntAct/BioGRID/HPRD) [PMID 12191018, 15102850, 22203680, 33961781]; DNALI1 (IntAct/BioGRID) [PMID 27173435]; DTNBP1 (IntAct/BioGRID/HPRD) [PMID 12191018, 15102850, 22203680, 26186194, 28514442, 33961781]; ENTHD1 (BioGRID) [PMID 33961781]; HSPA2 (BioGRID) [PMID 33961781]; HULC (BioGRID) [PMID 32572027]; MBLAC2 (IntAct/BioGRID) [PMID 28514442, 33961781]; S100A2 (BioGRID) [PMID 33961781]; SNAPIN (IntAct/BioGRID/HPRD) [PMID 12191018, 15102850, 22203680]; TRIM25 (BioGRID) [PMID 29117863]; XPO1 (BioGRID) [PMID 26673895]; ZRANB1 (BioGRID) [PMID 35944360].
BLOC1S3 is in a complex with AP3B1 (CORUM) [PMID 16837549]; AP3B2 (CORUM) [PMID 16837549]; AP3D1 (CORUM) [PMID 16837549]; AP3M1 (CORUM) [PMID 16837549]; AP3M2 (CORUM) [PMID 16837549]; AP3S1 (CORUM) [PMID 16837549]; AP3S2 (CORUM) [PMID 16837549]; BLOC1S1 (IntAct/CORUM) [PMID 14681455, 15102850, 16837549, 22203680]; BLOC1S2 (IntAct/CORUM) [PMID 14681455, 15102850, 16837549, 22203680]; BLOC1S4 (IntAct/CORUM) [PMID 14681455, 15102850, 16837549, 22203680]; BLOC1S5 (IntAct/CORUM) [PMID 14681455, 15102850, 16837549, 22203680]; BLOC1S6 (IntAct/CORUM) [PMID 14681455, 15102850, 16837549, 22203680]; DTNBP1 (IntAct/CORUM) [PMID 14681455, 15102850, 16837549, 22203680]; HPS3 (CORUM) [PMID 16837549]; HPS5 (CORUM) [PMID 16837549]; HPS6 (CORUM) [PMID 16837549]; SNAPIN (IntAct/CORUM) [PMID 14681455, 15102850, 16837549, 22203680].